microRNA set: GUCAGUC
Species: Mus musculus
Database: miEAA, miRBase Seed family mature

microRNAs (1):
mmu-miR-344f-5p
